# TRASTUZUMAB EMTANSINE

Organism: Homo sapiens
Source: Harmonizome dataset DGIdb Drug Targets 2026
Set type: drug
Association: protein-drug associations by data aggregation and curation
Measurement: association by data aggregation

Genes (16):
- TUBA1C (tubulin alpha 1c)
- TUBB2B (tubulin beta 2B class IIb)
- TUBA3E (tubulin alpha 3e)
- TUBA3C (tubulin alpha 3c)
- TUBB4A (tubulin beta 4A class IVa)
- TUBA4A (tubulin alpha 4a)
- TUBB3 (tubulin beta 3 class III)
- TUBB6 (tubulin beta 6 class V)
- TUBB8 (tubulin beta 8 class VIII)
- TUBA1B (tubulin alpha 1b)
- TUBA1A (tubulin alpha 1a)
- TUBB4B (tubulin beta 4B class IVb)
- TUBB2A (tubulin beta 2A class IIa)
- TUBB1 (tubulin beta 1 class VI)
- TUBB (tubulin beta class I)
- ERBB2 (erb-b2 receptor tyrosine kinase 2)

Link: https://dgidb.org/results?searchType=drug&searchTerms=TRASTUZUMAB EMTANSINE
